Organism: Homo sapiens
Source: DGIdb

Targets (5):
- ATAD5 (ATPase family AAA domain containing 5): DTC
- EHMT2 (euchromatic histone lysine methyltransferase 2): DTC
- IDH1 (isocitrate dehydrogenase (NADP(+)) 1): DTC
- MAPK1 (mitogen-activated protein kinase 1): DTC
- MAPT (microtubule associated protein tau): DTC

Compound: TCMDC-125602
